KRTAP17-1 (Homo sapiens): relations recorded in curated interaction databases

KRTAP17-1 interacts with CATSPER1 (IntAct/BioGRID) [PMID 32296183]; CELF5 (IntAct/BioGRID) [PMID 32296183]; CNNM3 (IntAct/BioGRID) [PMID 32296183]; CXCL16 (BioGRID) [PMID 32296183]; DOCK2 (IntAct/BioGRID) [PMID 32296183]; GLP1R (IntAct/BioGRID) [PMID 32296183]; GNE (IntAct/BioGRID) [PMID 32296183]; HOXB9 (IntAct/BioGRID) [PMID 32296183]; HPCAL1 (IntAct/BioGRID) [PMID 32296183]; ITGB4 (IntAct/BioGRID) [PMID 32296183]; KRTAP10-8 (IntAct/BioGRID) [PMID 32296183]; KRTAP4-11 (IntAct/BioGRID) [PMID 32296183]; KRTAP4-4 (IntAct/BioGRID) [PMID 32296183]; KRTAP5-11 (IntAct/BioGRID) [PMID 32296183]; KRTAP5-6 (IntAct/BioGRID) [PMID 32296183]; KRTAP9-2 (IntAct/BioGRID) [PMID 32296183]; KRTAP9-8 (IntAct/BioGRID) [PMID 32296183]; LCE1B (IntAct/BioGRID) [PMID 32296183]; LCE1E (IntAct/BioGRID) [PMID 32296183]; LCE2B (IntAct/BioGRID) [PMID 32296183]; LCE2C (IntAct/BioGRID) [PMID 32296183]; LCE2D (IntAct/BioGRID) [PMID 32296183]; LCE3A (IntAct/BioGRID) [PMID 32296183]; LCE3C (IntAct/BioGRID) [PMID 32296183]; LCE3D (IntAct/BioGRID) [PMID 32296183].
KRTAP17-1 interacts with LCE4A (IntAct/BioGRID) [PMID 32296183]; MRGBP (IntAct/BioGRID) [PMID 32296183]; MT1B (IntAct/BioGRID) [PMID 32296183]; MT1M (IntAct/BioGRID) [PMID 32296183]; NMU (IntAct/BioGRID) [PMID 32296183]; OTX1 (IntAct/BioGRID) [PMID 32296183]; PRKAB2 (IntAct/BioGRID) [PMID 32296183]; PRM2 (IntAct/BioGRID) [PMID 32296183]; SHFL (IntAct/BioGRID) [PMID 32296183]; SPDYE2 (BioGRID) [PMID 32296183]; SPDYE2B (BioGRID) [PMID 32296183]; SPDYE6 (IntAct) [PMID 32296183]; THAP7 (IntAct/BioGRID) [PMID 32296183]; TLE5 (IntAct/BioGRID) [PMID 32296183]; VASN (IntAct/BioGRID) [PMID 32296183]; WNT11 (IntAct/BioGRID) [PMID 32296183]; YY1 (IntAct/BioGRID) [PMID 32296183]; ZBTB25 (IntAct/BioGRID) [PMID 32296183]; ZDHHC1 (IntAct/BioGRID) [PMID 32296183]; ZNF101 (IntAct/BioGRID) [PMID 32296183]; ZNF575 (IntAct/BioGRID) [PMID 32296183]; ZNF578 (IntAct/BioGRID) [PMID 32296183]; ZNF696 (IntAct/BioGRID) [PMID 32296183].